translation initiation factor activity
Candida dubliniensis CD36, Gene Ontology annotations

Functions in the initiation of ribosome-mediated translation of mRNA into a polypeptide.

Identifier: GO:0003743
Parent terms: is a translation factor activity
Aspect: molecular function
Evidence codes: IEA electronic annotation

Genes annotated directly: enables, IEA (8):
- CD36_01740 (uncharacterized protein)
- CD36_40820 (uncharacterized protein)
- CD36_53960 (uncharacterized protein)
- CD36_87330 (uncharacterized protein)
- DED1 (DEAD-box ATP-dependent RNA helicase)
- EIF4E (translation initiation factor eIF4E)
- SUI2 (translation initiation factor eIF2 subunit alpha)
- TIF4631 (translation initiation factor eIF4G)
